Gene list: hsa-miR-665
Species: Homo sapiens
Database: Harmonizome dataset TargetScan Predicted Nonconserved microRNA Targets
Description: microRNA 665. microRNAs (miRNAs) are short (20-24 nt) non-coding RNAs that are involved in post-transcriptional regulation of gene expression in multicellular organisms by affecting both the stability and translation of mRNAs. miRNAs are transcribed by RNA polymerase II as part of capped and polyadenylated primary transcripts (pri-miRNAs) that can be either protein-coding or non-coding. The primary transcript is cleaved by the Drosha ribonuclease III enzyme to produce an approximately 70-nt stem-loop precursor miRNA (pre-miRNA), which is further cleaved by the cytoplasmic Dicer ribonuclease to generate the mature miRNA and antisense miRNA star (miRNA*) products. The mature miRNA is incorporated into a RNA-induced silencing complex (RISC), which recognizes target mRNAs through imperfect base pairing with the miRNA and most commonly results in translational inhibition or destabilization of the target mRNA. The RefSeq represents the predicted microRNA stem-loop. [provided by RefSeq, Sep 2009] (NCBI Entrez Gene Database, 100126315)
Link: http://www.targetscan.org/cgi-bin/targetscan/vert_70/targetscan.cgi?mirg=hsa-miR-665
Set type: microRNA
Association: target gene-microRNA associations predicted using nonconserved miRNA seed sequences
Measurement: association by computational motif search

Genes (824):
SRP14, GLIS3, SLC22A11, INSIG1, ACOT4, ACOT2, ACOT1, S100A2, CCDC32, CHD1L, PRKN, CFAP53, PRRG1, UPP2, MTMR4, DEPDC5, SSR2, SF3B3, DAW1, SAMD3, RPAP1, OCEL1, CD300C, COL8A2, STAG3,
FCRL5, COA3, BTN3A2, BTN3A3, ZCCHC17, CRNKL1, MYO7B, RGL3, ZNF10, HERPUD1, GRM8, PLB1, C15orf40, IL21R, IGFL1, CXCL10, SHLD2, PNPLA1, RNF185, SPCS2, CARNMT1, DFFB, LALBA, OR9Q1, WDR48,
NPAS2, BCCIP, OOSP2, SLC25A28, CLLU1-AS1, TACR1, TTLL11, GRAMD4, RGS8, SATL1, DSTYK, GLYAT, DPT, NTF4, ASB13, ZNF41, EPB41L4B, MXD3, IGFN1, ZNHIT3, FBXW10B, MAST2, KIAA1755, IKZF1, SLC6A16,
AGBL1, SLC51B, NEK8, RAB29, SPATA6, PRRX2, MRTO4, NEDD8, OXTR, GPAM, SFTPB, PBXIP1, MAP3K8, LOC554223, LCE1C, WNT1, ARMC10, AHNAK, CA13, PPP1R13L, TP63, ABCC3, VWCE, ASTN2, ARHGEF5,
TXNRD2, HID1, ABCC11, ISOC2, SMUG1, INTS6L, PDCD6IP, ZNF639, THUMPD3, SPINK2, PLA2G2F, NDUFA10, RBM15B, ATP2A3, TET2, GSR, LZTS2, HSPB6, HAPLN3, MAB21L3, DDX11, COL3A1, FCSK, ZKSCAN1, TRIOBP,
COASY, ADAMTS8, PACSIN3, EPHX3, ZNF69, CNR2, MED31, TAC3, MYNN, ARL2BP, PIP5K1A, APBB1, BTBD2, P3H4, RTN2, FAM131B, RASL10A, KATNIP, GFI1, KCNJ6, TNFRSF13B, PDE7A, QARS, FABP2, POLA2,
NHEJ1, ATP1B2, SLC25A35, BCR, RNF5, LRRC61, MOBP, VPS4A, BACH1, F2, ANGPT4, FOXN4, JPH2, ADGRF5, TNFRSF11A, TMPRSS6, CD276, TRIM26, UNC13D, CD300LB, MISO1, IL4R, SEMA4A, GPR156, MGAT1,
AMACR, VIPR1, WDR55, RNF216, LSP1, TMEM221, C19orf47, TAX1BP3, UPRT, DNAJB1, TREM2, PLEKHB1, ZBED10P, ARHGEF19, CD83, ARPIN, LAT2, RPS6KL1, MLLT10, GGA1, CLEC4G, SNX33, HHLA1, KLK5, ZNF418,
ZFR2, PHAF1, STAT5A, KCNJ5-AS1, NR5A1, TMEM138, KLF1, RAD51B, SAMD5, EME1, SLC35F2, SLC11A1, COL17A1, LAPTM4B, CYP4F22, PIERCE1, SLC6A12, TMTC2, TRIM8, SPMIP8, LGALS9C, USP24, SYNGR2, ADH6, JPH1,
DNAJC13, CCDC106, TUT7, AGXT, CDC42EP3, CPN2, OVOL1, RNF24, TCP10L, FAM32A, NDRG2, TLN2, BLOC1S3, ERBB3, LSG1, SDC1, CHMP6, TMEM92, HNRNPH3, PYGM, TNFSF9, LGALS9, CALHM3, MEGF8, SEMA3D,
LHB, LZTS1, FANCM, EARS2, SLC22A5, NRSN1, SEPHS1, POU3F2, SLC36A4, TTLL12, CHRNA2, TNFSF10, STMN2, HEYL, SLA2, P4HA3, SSTR5, KLK11, SHC2, SLC13A5, JMJD6, LPIN2, ACSF2, TSPAN4, SENP1,
MCFD2, LSM7, LOC100130451, VPS37C, PRKAR1B, SLC4A1, SDSL, FBXO41, ELAPOR1, MLXIPL, BRD4, PGAP3, USF3, CREB3L1, SOX17, MLST8, PAX8, PJA1, LCMT1, TEDC2, OXGR1, NPC1L1, ACTL10, SGCA, GUSB,
AMPH, TLDC2, PTPN14, KANSL3, CDKAL1, GATD1, MTSS2, POLR3A, TOGARAM2, CRY2, UNC13B, KRT36, TJP2, GPSM1, UVRAG, B4GALNT1, DPPA4, FCMR, DTD2, YARS1, PPP1R16B, HAUS5, ATP2C2, PAPOLB, ZNF665,
MTA2, TMPRSS2, PLAC8, TNFRSF10C, HIP1R, APOL3, S100B, STPG4, SLC35C1, SLC39A13, NR0B2, SLC67A2, FAM163B, NECAB3, OR2H1, GEMIN7, RIT1, LRRC10B, HOXB6, RPUSD1, CEMP1, MKI67, SH2D4A, UCP3, FAM174C,
SPSB4, PHF24, ADAT3, STKLD1, LDLRAP1, FOXE3, MLF2, FBLIM1, UBA5, RBM27, SCARF2, SIX3, TXNDC12, FLOT2, AKAP7, ZBTB32, SHPK, VDR, BNIP1, GJA4, GPR26, AP3M2, MSL2, NUFIP1, CDK6,
S100A16, CERS6, ENY2, SERPINB9, CDCP1, LZTR1, ZNF585B, NUCB1, KCNC3, GUCD1, DNAJB2, ATP7B, ST6GALNAC6, MAX, TELO2, RFX2, PLEKHA8, CLDN19, HOXC11, SCUBE3, BMPR1B, CDR2L, PLCXD1, DIPK2B, CERS3,
EIF4EBP2, SLC52A3, FAM20C, ADPRHL1, SOX12, CASKIN2, SAA2, ATP2B2, RMP64, KDELR1, IFFO2, FIZ1, SHF, LMOD1, RNF212, TBC1D13, PDLIM2, CARHSP1, INF2, NEK6, TRMT2B, ARHGEF10L, SLC2A3, AP2S1, TRPV1,
N4BP1, SACK1D, IFT56, VSIG4, SEMA4B, MRGPRF, PLEKHG2, CIB2, NAT9, CHID1, CCK, SLC25A23, PI4K2A, GLIPR2, SOST, GPA33, SERHL2, CCDC92, CHDH, RDH16, STARD7-AS1, MED9, ZNF619, PPP4R1, HAUS4,
SYCE1, MET, ZKSCAN7, SERTM1, NABP1, DIAPH3, SRFBP1, GJB4, CT45A3, SCARB1, EFHC1, FLACC1, ABCG2, NT5DC3, TMEM151B, CILP, ADGRG3, LBR, CNNM3, BRCC3, PTPRO, CLDN11, WDR33, RASGEF1A, APBB2,
STARD3, PRR13, HSDL1, DLG5, CD4, KREMEN1, ZFP1, CFAP263, FNDC10, CSRNP1, USP38, WWP2, NBR1, GORASP1, CDC42SE2, LUZP1, METTL16, TF, HRH1, AGAP1, ZNF554, WDR4, SIGLEC11, NRP2, GNAO1,
GATA2, SHISA2, SLC41A2, MAPK9, KDM5D, SLC35D1, ZNF527, HPSE, CT45A1, CT45A6, WSCD1, SNX20, GON7, MED22, MOB3A, WNT10A, ATP4A, MAGI1, VIPAS39, THAP11, GFRA2, SRC, TMTC1, GPR4, S1PR5,
SPRTN, ZNF497, CT45A5, RD3, CT45A2, CYP11B2, ZNF107, CCDC6, RAB3IL1, ABRAXAS2, DHX33, NSFL1C, OGFOD2, OLFM1, RHOB, HMGA1, ZNF182, MTFR1, ZNHIT1, KIF15, TMEM128, USP22, EXOC7, CX3CR1, KAZN,
TGM7, RAB5A, TRIM25, MEF2A, ECE2, ATXN7L3B, DRG2, POLR3D, TANC1, TIPARP, MIF4GD, CENPO, FBN1, ZNF473, GMPPA, PDE4DIP, COPG2, ANKRD13C-DT, RFT1, KRT76, RASSF5, ABHD17B, DNAAF4, STK35, PRKCQ,
ITIH5, KBTBD13, CNTN2, SHANK2, POLR2J, TMEM235, ING3, SLC35F6, TMEM81, LIN52, ISX, RALA, ALKBH5, PHETA2, ATXN10, FXN, SHOX, HCAR2, TMPPE, ARCN1, CDH23, SLC35D3, CZIB, CACUL1, NKAIN1,
STK32A, MMD2, SNX11, CYP2W1, MAP7D3, TAPT1, MAT1A, STYXL2, SOFU1, TENT5A, LRTM2, SH2D5, VXN, MRTFA, HDAC11, VPREB1, ZNF709, EVL, KLK2, BAGE5, SLC16A2, PMM2, BAGE4, MAOA, HS6ST1,
SPRED1, POLR2C, YPEL2, DEDD2, EXT1, KIAA1210, ADAMTS14, SNAP29, HIF3A, CLDN5, TBL2, PRRC1, ZNF184, MUL1, HP1BP3, GSTM4, STAT2, PSMA5, XRCC2, DVL3, CASP10, RIMS3, BCAS4, CP, DLG3,
USH2A, SIM2, TBC1D28, LINC02872, GALNT6, GBP4, MSR1, XTBD1, SYVN1, PAX7, NEDD9, PPP2R1B, MOCS1, EPOP, TENM3, SUGCT, ADGRG5, DRP2, UBQLN4, NHLH1, LRRC47, SLC25A5, KCNE4, LY9, ZNF839,
AKAP19, CEP97, RHBDD1, TSPEAR, PPP1R8, CNNM4, C1orf116, CDH15, ALPP, TBC1D24, E2F3, FKBP10, KRTAP11-1, EXTL2, CTAGE1, PRELP, GDA, IFNGR1, CHEK1, PLA2G6, DAZAP2, PAFAH1B1, FEZF2, ANO5, ZNF470,
ALDOC, GORAB, MDC1, B4GALT4, CFH, TRPC7, NRL, AMMECR1L, BAGE3, CLK2, DNAJC19, GPR132, WNT2, TRAPPC11, TSTD2, LRPAP1, BAGE2, ALAS1, NOD2, ZNF395, SIPA1L2, MRPS6, ZBTB4, PA2G4, SFXN2,
INSL3, AFAP1L2, SNX15, SNX27, CRACD, CALML3, FIGNL1, NFATC1, KRT6C, DTL, ASB14, TRIL, ALG1L2, DERL3, PCDH1, SPATA18, GZF1, SYS1, LARP1B, COG2, PNMA3, ATF7, EIF2A, PCDH17, NDUFA7,
CHAMP1, CYP26B1, CFAP210, INPPL1, FYCO1, DNPEP, SOWAHC, ATOSB, ZNF491, ATP6V0A2, RAPSN, PLIN4, ILDR2, LEPR, PLEKHF1, AOPEP, LRRC75A, YIPF3, GABRB3, CRACDL, SCNN1G, BTN2A2, TSKU, SIRT3, IGFBP3,
IARS1, CNNM1, RMDN3, POPDC1, AADACL3, SRGN, CD82, PHYHD1, SLC35E2A, PCYT1B, MTMR7, CTU1, VIPR2, PC, TLE4, DNAJC18, CEP70, SANBR, KDM4E, IGSF11, TIMM10, BACC1, LCN1, ARGFX, DNAJB9,
M6PR, C16orf54, MAFA, TMEM220, CDK14, HIPK1, PRSS33, TTLL5, FBXW4, RNFT2, C1orf52, CABP7, IL2RB, GABRE, KIF3C, OAS1, IL23A, DPF3, FNBP1L, NDRG1, TP53INP2, DIABLO, WDR5, SLC38A12
